Organism: Mus musculus
Source: MSigDB 2026.2.Mm, Mammalian Phenotype Ontology

Members (29):
- Chat (choline O-acetyltransferase)
- Chtop (chromatin target of PRMT1)
- Dnase2a (deoxyribonuclease II alpha)
- Efemp2 (epidermal growth factor-containing fibulin-like extracellular matrix protein 2)
- Fbn1 (fibrillin 1)
- Fgf10 (fibroblast growth factor 10)
- Fgfrl1 (fibroblast growth factor receptor-like 1)
- Foxh1 (forkhead box H1)
- Frem1 (Fras1 related extracellular matrix protein 1)
- Frem2 (Fras1 related extracellular matrix protein 2)
- Fuz (fuzzy planar cell polarity protein)
- Gata4 (GATA binding protein 4)
- Hlx (H2.0-like homeobox)
- Hoxb4 (homeobox B4)
- Kif7 (kinesin family member 7)
- Kl (klotho)
- Lox (lysyl oxidase)
- Lrp1 (low density lipoprotein receptor-related protein 1)
- Met (met proto-oncogene, receptor tyrosine kinase)
- Morc2a (microrchidia 2A)
- Myh10 (myosin, heavy polypeptide 10, non-muscle)
- Pbx1 (pre B cell leukemia homeobox 1)
- Pdgfra (platelet derived growth factor receptor, alpha polypeptide)
- Pls3 (plastin 3 (T-isoform))
- Sh3pxd2a (SH3 and PX domains 2A)
- Slit3 (slit guidance ligand 3)
- Sox7 (SRY (sex determining region Y)-box 7)
- Wdr35 (WD repeat domain 35)
- Wt1 (WT1 transcription factor)

Gene list: MP_DIAPHRAGMATIC_HERNIA
protrusion of abdominal contents into the thoracic cavity through a hole in the diaphragm
Exact source: MP:0003924
